# autosomal dominant intellectual developmental disorder 35

Organism: Saccharomyces cerevisiae S288C
Source: Alliance of Genome Resources disease annotations
Evidence codes: IEA electronic annotation

An autosomal dominant intellectual developmental disorder that has material basis in an autosomal dominant mutation of the PPP2R5D gene on chromosome 6p21.1.

Associated genes (1):
- RTS1 (protein phosphatase 2A regulatory subunit RTS1): implicated via orthology, IEA based on PPP2R5D (Hsa)

Identifier: DOID:0070065
Synonyms: autosomal dominant mental retardation 35; autosomal dominant non-syndromic intellectual disability 35; HJS1; Houge-Janssens syndrome 1; INTELLECTUAL DISABILITY-MACROCEPHALY-HYPOTONIA-BEHAVIORAL ABNORMALITIES SYNDROME; MRD35
Parent terms: is a autosomal dominant intellectual developmental disorder; is a Houge-Janssens Syndrome
